Organism: Homo sapiens
Source: TISSUES (Jensen lab), knowledge channel; confidence from 1 to 5
Aspect: BrendaTissueOBO

Genes annotated directly (1):
- NRG1 (neuregulin 1): confidence 4, UniProtKB-RC

Term: prefrontal cortex
The prefrontal cortex is the anterior part of the frontal lobes of the brain, lying in front of the motor and premotor areas.
Identifier: BTO:0002807
Parent terms: part of frontal lobe
